mitochondrial respiratory chain complex assembly (GO:0033108)
Mus musculus, miEAA, GO Annotations indirect mature

microRNAs (19):
mmu-miR-10a-5p, mmu-miR-10b-5p, mmu-miR-1192, mmu-miR-17-5p, mmu-miR-296-3p, mmu-miR-339-5p, mmu-miR-344d-3p, mmu-miR-344e-3p, mmu-miR-361-5p, mmu-miR-410-3p, mmu-miR-466b-3p, mmu-miR-466c-3p, mmu-miR-466p-3p, mmu-miR-495-3p, mmu-miR-5098, mmu-miR-5113, mmu-miR-541-5p, mmu-miR-694, mmu-miR-706
